# BENDROFLUMETHIAZIDE

Organism: Homo sapiens
Source: DSigDB
Evidence: PubChem bioassay activity

Targets (1):
- WEE1 (WEE1 G2 checkpoint kinase)
